protein localization to cytoskeleton
Gallus gallus, Gene Ontology annotations

A process in which a protein is transported to, or maintained in, a location within the cytoskeleton.

Identifier: GO:0044380
Synonyms: protein localisation to cytoskeleton
Parent terms: is a protein localization to organelle
Child terms with annotated genes: chromosome passenger complex localization to spindle midzone (1); protein localization to microtubule cytoskeleton (26); protein localization to actin cytoskeleton (4)
Aspect: biological process
Evidence codes: IBA biological aspect of ancestor; IEA electronic annotation

Genes annotated directly (1):
- SACK1H (scaffolding CK1 anchoring protein H): involved in, IBA; IEA

Further genes annotated to more specific terms (31):
ABL1, ANKS4B, BBS4, C2CD3, CCDC14, CEP131, CEP192, CEP250, CEP350, CEP78, CHAMP1, FAM83D, FILIP1, GAS2L2, HNRNPU, HOOK3, KIAA0753, KIF20B, KLHL21, LRRC45, LUZP1, MAPRE1, MAPRE2, MAPRE3, MID1,
MID2, NUDCD3, PCM1, PIBF1, STIL, USH1C
